Set: Valine, leucine and isoleucine biosynthesis
Species: Saccharomyces cerevisiae
Database: YeastEnrichr library KEGG 2019
Set type: genes taking part in a curated pathway

Genes (12):
BAT2, CHA1, LEU9, LEU2, LEU1, BAT1, ILV5, LEU4, ILV1, ILV2, ILV6, ILV3
